Organism: Danio rerio
Source: FishEnrichr library GO Biological Process 2018
Set type: genes annotated to a Gene Ontology biological process

Genes (53):
- cdkl5 (cyclin dependent kinase like 5)
- pimr164 (Pim proto-oncogene, serine/threonine kinase, related 164)
- prkcg (protein kinase C, gamma)
- csnk1g1 (casein kinase 1, gamma 1)
- pimr186 (Pim proto-oncogene, serine/threonine kinase, related 186)
- pimr153 (Pim proto-oncogene, serine/threonine kinase, related 153)
- pimr166 (Pim proto-oncogene, serine/threonine kinase, related 166)
- pimr179 (Pim proto-oncogene, serine/threonine kinase, related 179)
- sik2a (salt-inducible kinase 2a)
- si:dkey-80c24
- prkcz (protein kinase C, zeta)
- sgk1 (serum/glucocorticoid regulated kinase 1)
- si:ch211-183d21
- prkci (protein kinase C, iota)
- stk38l (serine/threonine kinase 38 like)
- csnk1db (casein kinase 1, delta b)
- prkchb (protein kinase C, eta, b)
- pimr165 (Pim proto-oncogene, serine/threonine kinase, related 165)
- pimr159 (Pim proto-oncogene, serine/threonine kinase, related 159)
- phka2 (phosphorylase kinase, alpha 2 (liver))
- ephb3a (eph receptor B3a)
- pimr158 (Pim proto-oncogene, serine/threonine kinase, related 158)
- gtf2h1 (general transcription factor IIH subunit 1)
- pimr188 (Pim proto-oncogene, serine/threonine kinase, related 188)
- pimr150 (Pim proto-oncogene, serine/threonine kinase, related 150)
- prkcea (protein kinase C, epsilon a)
- pimr151 (Pim proto-oncogene, serine/threonine kinase, related 151)
- pkn2
- sgk3 (serum/glucocorticoid regulated kinase family member 3)
- si:ch211-160d20
- tssk6 (testis-specific serine kinase 6)
- pimr152 (Pim proto-oncogene, serine/threonine kinase, related 152)
- pimr168 (Pim proto-oncogene, serine/threonine kinase, related 168)
- zgc:158659 (zgc:158659)
- pimr167 (Pim proto-oncogene, serine/threonine kinase, related 167)
- pimr175 (Pim proto-oncogene, serine/threonine kinase, related 175)
- prkcq (protein kinase C, theta)
- pimr169 (Pim proto-oncogene, serine/threonine kinase, related 169)
- prkcaa (protein kinase C, alpha, a)
- pimr177 (Pim proto-oncogene, serine/threonine kinase, related 177)
- prkcha (protein kinase C, eta, a)
- lrrc1 (leucine rich repeat containing 1)
- pimr187 (Pim proto-oncogene, serine/threonine kinase, related 187)
- ulk1b (unc-51 like autophagy activating kinase 1)
- camk2g1 (calcium/calmodulin dependent protein kinase II gamma 1)
- cdkl1 (cyclin dependent kinase like 1 (CDC2 related kinase))
- csnk1da (casein kinase 1, delta a)
- gtf2h3 (general transcription factor IIH subunit 3)
- gtf2h4 (general transcription factor IIH subunit 4)
- sik2b (salt-inducible kinase 2b)
- pimr156 (Pim proto-oncogene, serine/threonine kinase, related 156)
- stk38b (serine/threonine kinase 38b)
- pimr154 (Pim proto-oncogene, serine/threonine kinase, related 154)

Gene list: prkceb
